# MP:0001874 acanthosis

Organism: Mus musculus
Source: Enrichr library MGI Mammalian Phenotype 2017
Set type: genes associated with a phenotype

Genes (32):
- Ahr (aryl-hydrocarbon receptor)
- B4galt1 (UDP-Gal:betaGlcNAc beta 1,4- galactosyltransferase, polypeptide 1)
- Cdsn (corneodesmosin)
- Dsg4 (desmoglein 4)
- Dsp (desmoplakin)
- Ercc2 (excision repair cross-complementing rodent repair deficiency, complementation group 2)
- Ercc3 (excision repair cross-complementing rodent repair deficiency, complementation group 3)
- Flg (filaggrin)
- Fgfr2 (fibroblast growth factor receptor 2)
- Gsdma3 (gasdermin A3)
- Hr (Hr, lysine demethylase and nuclear receptor corepressor)
- Itgb2 (integrin beta 2)
- Krt1 (keratin 1)
- Krt10 (keratin 10)
- Krt2 (keratin 2)
- Krt9 (keratin 9)
- Lamc2 (laminin, gamma 2)
- Mta2 (metastasis-associated gene family, member 2)
- Nfkbia (nuclear factor of kappa light polypeptide gene enhancer in B cells inhibitor, alpha)
- Nfkbiz (nuclear factor of kappa light polypeptide gene enhancer in B cells inhibitor, zeta)
- Pkp3 (plakophilin 3)
- Relb (Relb proto-oncogene, NFKB subunit)
- Scd1 (stearoyl-Coenzyme A desaturase 1)
- Sharpin (SHANK-associated RH domain interacting protein)
- Snap29 (synaptosomal-associated protein 29)
- Spink5 (serine peptidase inhibitor, Kazal type 5)
- St14 (suppression of tumorigenicity 14 (colon carcinoma))
- Stat6 (signal transducer and activator of transcription 6)
- Tmem79 (transmembrane protein 79)
- TP63
- Uros (uroporphyrinogen III synthase)
- Xpa (xeroderma pigmentosum, complementation group A)
